GO term: 4-alpha-glucanotransferase activity
Species: Mus musculus
Database: Gene Ontology annotations
Description: Catalysis of the transfer of a segment of a (1->4)-alpha-D-glucan to a new 4-position in an acceptor, which may be glucose or (1->4)-alpha-D-glucan.
Identifier: GO:0004134
Parent terms: is a hexosyltransferase activity
Aspect: molecular function
Evidence codes: IBA biological aspect of ancestor; IEA electronic annotation; IMP mutant phenotype; ISO sequence orthology

Genes annotated directly (1):
- Agl (amylo-1,6-glucosidase, 4-alpha-glucanotransferase): enables, IMP (part of glycogen catabolic process; occurs in cytosol) PMID:24613482; IEA; IBA; ISO
